Disease: STAD syndrome
Species: Homo sapiens
Database: Rat Genome Database disease ontology annotations
Description: A syndrome characterized by a skeletal dysplasia consisting of advanced bone maturation, short and dysplastic bones, and disproportionate body measurements; facial dysmorphisms and dental anomalies; and neurodevelopmental delays ranging in severity from isolated fine motor delays to impaired intellectual development that has material basis in heterozygous mutation in the PTBP1 gene on chromosome 19p13.
Identifier: DOID:0070699
Synonyms: Masson-Paccaud-Vitobello syndrome; skeletal dysplasia, tooth anomalies, and developmental delay syndrome; STADS
Parent terms: is a autosomal dominant disease; is a bone development disease; is a syndrome; is a Neurodevelopmental Disorders; is a Tooth Abnormalities
Evidence codes: IAGP association of genotype and phenotype

Genes annotated directly (1):
- PTBP1 (polypyrimidine tract binding protein 1): IAGP from OMIM; IAGP from ClinVar PMID:25741868
